anaphase-promoting complex
Candida albicans SC5314, Gene Ontology annotations

A ubiquitin ligase complex that degrades mitotic cyclins and anaphase inhibitory protein, thereby triggering sister chromatid separation and exit from mitosis. Substrate recognition by APC occurs through degradation signals, the most common of which is termed the Dbox degradation motif, originally discovered in cyclin B.

Identifier: GO:0005680
Synonyms: anaphase promoting complex; cyclosome
Parent terms: is a nuclear ubiquitin ligase complex; is a cullin-RING ubiquitin ligase complex
Aspect: cellular component
Evidence codes: IBA biological aspect of ancestor; IEA electronic annotation; NAS non-traceable author statement

Genes annotated directly (1):
- CDC23 (anaphase promoting complex subunit): part of, NAS PMID:15590837; IBA

Genes annotated directly: part of, IEA (4):
CAALFM_C501530CA, CAALFM_C602300CA, CAALFM_CR03560WA, CTA6

Genes annotated directly: part of, IBA (11):
- CAALFM_C304870WA (uncharacterized protein)
- CAALFM_C405340WA (anaphase promoting complex subunit)
- CAALFM_C500060CA (anaphase promoting complex subunit 4)
- CDC20 (ubiquitin-protein transferase activating protein)
- CAALFM_C405220CA (anaphase promoting complex subunit 5)
- APC1 (anaphase promoting complex subunit 1)
- CAALFM_C107850CA (anaphase promoting complex subunit)
- CAALFM_C306810WA (anaphase promoting complex subunit 2)
- CAALFM_CR10610CA (anaphase promoting complex subunit 11)
- CDH1 (Cdh1p)
- CDC27 (anaphase promoting complex subunit)
